GO term: olfactory lobe development
Species: Mus musculus
Database: Gene Ontology annotations
Description: The progression of the olfactory lobe over time from its initial formation until its mature state. The olfactory lobe is the area of the brain that process the neural inputs for the sense of smell.
Identifier: GO:0021988
Parent terms: is a animal gross anatomical part developmental process; part of telencephalon development
Child terms with annotated genes: olfactory bulb development (53); olfactory cortex development (1)
Aspect: biological process
Evidence codes: IDA direct assay; IMP mutant phenotype

Genes annotated directly (3):
- Atf5 (activating transcription factor 5): acts upstream of or within, IMP PMID:23090999
- Htt (huntingtin): acts upstream of or within, IMP PMID:12926013
- Sema7a (sema domain, immunoglobulin domain (Ig), and GPI membrane anchor, (semaphorin) 7A): acts upstream of or within, IDA (occurs in olfactory tract) PMID:12879062; IMP (occurs in olfactory tract) PMID:12879062

Further genes annotated to more specific terms (53):
- Agtpbp1 (ATP/GTP binding protein 1)
- Ankrd11 (ankyrin repeat domain 11)
- Arx (aristaless related homeobox)
- Atp1a2 (ATPase, Na+/K+ transporting, alpha 2 polypeptide)
- Chd7 (chromodomain helicase DNA binding protein 7)
- Crtac1 (cartilage acidic protein 1)
- Csf1r (colony stimulating factor 1 receptor)
- Dicer1 (dicer 1, ribonuclease type III)
- Dlx2 (distal-less homeobox 2)
- Dlx5 (distal-less homeobox 5)
- Efna2 (ephrin A2)
- Eomes (eomesodermin)
- Erbb4 (erb-b2 receptor tyrosine kinase 4)
- Ext1 (exostosin glycosyltransferase 1)
- Fezf1 (Fez family zinc finger 1)
- Fgfr1 (fibroblast growth factor receptor 1)
- Fut1 (fucosyltransferase 1)
- Fut2b (fucosyltransferase 2B)
- Gsx2 (GS homeobox 2)
- Id2 (inhibitor of DNA binding 2)
- Kif14 (kinesin family member 14)
- Lhx2 (LIM homeobox protein 2)
- Lrrk2 (leucine-rich repeat kinase 2)
- Mir141 (microRNA 141)
- Mir200a (microRNA 200a)
- Mir200b (microRNA 200b)
- Mir200c (microRNA 200c)
- Mir376a (microRNA 376a)
- Mir429 (microRNA 429)
- Mir9-1 (microRNA 9-1)
- Mir9-2 (microRNA 9-2)
- Mir9-3 (microRNA 9-3)
- Nfix (nuclear factor I/X)
- Nr2e1 (nuclear receptor subfamily 2, group E, member 1)
- Ogdh (oxoglutarate (alpha-ketoglutarate) dehydrogenase (lipoamide))
- Pax6 (paired box 6)
- Pcnt (pericentrin (kendrin))
- Rac1 (Rac family small GTPase 1)
- Robo1 (roundabout guidance receptor 1)
- Robo2 (roundabout guidance receptor 2)
- Rpgrip1l (Rpgrip1-like)
- Sall1 (spalt like transcription factor 1)
- Sall3 (spalt like transcription factor 3)
- Sema3a (sema domain, immunoglobulin domain (Ig), short basic domain, secreted, (semaphorin) 3A)
- Ski (ski proto-oncogene)
- Slit1 (slit guidance ligand 1)
- Slit2 (slit guidance ligand 2)
- Srf (serum response factor)
- Ttc8 (tetratricopeptide repeat domain 8)
- Uncx (UNC homeobox)
- Wnt5a (WNT family member 5A)
- Zic1 (zinc finger protein of the cerebellum 1)
- Zic3 (zinc finger protein of the cerebellum 3)
